# pancreas (part 1 of 3)

Organism: Homo sapiens
Source: Harmonizome dataset HPA Tissue Gene Expression Profiles
Set type: tissue
Association: gene-tissue associations by differential expression of gene across tissues
Measurement: gene expression by RNA-seq

A large lobulated gland of vertebrates that secretes digestive enzymes and the hormones insulin and glucagon. (BRENDA Tissue and Enzyme Source Ontology, BTO_0000988)

High expression (371):
CELA2B, SERPINI2, MKNK1, GATC, CEL, CPA1, PRDX4, PDIA2, CELA3A, G6PC2, CTRB1, SCGB2B2, PLA2G1B, CTRL, IAPP, SYCN, AMY2A, TMED6, CPA2, AMY2B, KIRREL2, SEL1L, CUZD1, SPAG4, CTRC,
CTRB2, PNLIPRP1, BACE1, TPST2, PSMD6, CPB1, SLC30A8, INS, PRSS1, COCH, GCAT, ERP27, AQP12B, AQP12A, PM20D1, GRPR, CELA3B, PPP2R2D, PRSS3, FBXW12, GP2, CELA2A, TEX11, GPHA2, CLPS,
SLC43A1, LMF2, SLC38A5, GOLGA8G, PNLIP, ERO1B, KRTCAP2, POMC, NUPR1, ZNF710, SSR4, RNASE1, LHB, GPR150, PARD6A, PPY, GOLGA8F, MAT2A, GMNN, ALDH1L2, PSEN2, TMEM97, SPACA3, CCDC110, PLEKHH3,
SYBU, CEACAM16, FUT1, ZNF98, SIX3, ANKEF1, GRB10, DDIT4, CIMAP1A, AQP8, RPH3AL, CDRT15P3, REG3G, CHAC1, ECE2, RRBP1, FKBP11, P4HB, BRSK2, ASNS, PTCHD3, SPSB4, SPINK1, SLC25A45, BHLHA15,
GAREM1, GCG, IGFBP2, NRG4, WDR13, ANGEL1, BCAT1, PABPC4, SFRP5, BNIP3, KLK1, C2CD4B, SCTR, PGGHG, LENG9, JADE1, GSG1, ASCL5, MOB3C, LRIG1, REG1A, ITPRID2, ENKD1, ACSM6, PDCD4,
GNMT, ERN1, MAGEB17, KCNK16, PDGFA, KASH5, NAA16, MATN4, CHLSN, SLC30A2, TMEM52, SRPRB, GATM, IL22RA1, CLDN9, IMPA2, MYCL, ERRFI1, CALHM3, IFT20, SDK1, FGL1, SHISAL2B, TC2N, YIPF4,
RRS1, GJC3, CFC1, AMY1B, NPHS1, EIF4EBP1, NKX6-1, SLC16A10, CFC1B, AMY1A, CCKBR, TTR, PKHD1, CBS, SLC25A22, LMF1, SLC22A31, EEF2, AMY1C, IFRD1, PLXNA2, PLAAT5, GAD2, SLITRK1, EGF,
CAMK2N2, PAK3, RAB3D, KRTAP5-1, MAT1A, PEX5L, SRM, DHRS12, ABCC8, SMR3B, PRH2, CMTM8, ALB, LEFTY1, PTPRN2, BPIFA2, GLS2, PYCR1, GOLGA8T, HDLBP, SIDT2, HOMER2, GLP1R, PRH1, DUSP8,
SARDH, KAAG1, GPT2, TMED10, SPATA31J1, GJD2, SYT6, XBP1, IZUMO1, TCIRG1, AMH, TMED3, TRIM74, CDC42EP1, DPEP1, ERICH5, CABP7, ULK1, NPPA, NUCB2, TECPR1, ATP4A, GRM4, MSRB1, REG1B,
RAB40C, YIPF2, TRIM50, GOLGA8K, HSPB9, RARRES2, FBXO2, SCGN, MAPK8IP1, PDK4, SEC61B, EPHA8, FOXO3, FAM53A, ETV2, CBFA2T3, KIF1A, EPO, CIROZ, MTUS2, KRTAP5-2, GOLGA8N, CFTR, NR5A2, ONECUT1,
CTNND2, CHST4, PAIP2B, HEYL, RNF212, CHID1, ARHGDIG, APLP1, ARSL, PGAP6, STATH, SIM1, DNASE1, MAFA, RAP1GAP2, NGB, SNTG2, NRTN, GAMT, TAS2R13, SLC4A4, MBOAT4, CYP3A43, SERPINA3, TRHDE,
KCTD16, CYS1, AMBP, DUSP4, SRPRA, CLDN10, P2RX1, PTPRN, DEPP1, ANKRD62, TTYH1, GUCY2D, PAX6, ADARB2, ST8SIA3, GOLGA8IP, NKX2-2, MINAR1, MYT1L, HUNK, FGFRL1, KCNK3, AMER3, IMPG1, TPT1,
UNC79, CASR, SERPINA4, HERPUD1, SCG5, CRACR2B, CA6, GPRC5C, DPP10, CREB3L1, COMTD1, F11, SLC25A15, TPH2, PDX1, SYCP2, SLC8A2, NEUROD1, ABHD12, NPTX2, SCRT1, SOCS7, SH3YL1, C5, SLC41A1,
PCDHB11, SLC3A1, BEGAIN, ARSH, TOB1, POU6F2, VTCN1, CCDC141, DYM, GOLGA8S, AVPR1B, STC2, KCNJ5, PROZ, HPN, MUC6, KLF11, C19orf73, RAB26, MYLK2, B4GALT7, KLB, PRKCG, A4GNT, IZUMO4,
DCLK3, C2CD4A, PRODH2, FETUB, TMEM72, ATAD3C, SH3BP4, SELENON, TNFRSF12A, LRRN4, TMEM147, EPCIP, SIK2, FXYD2, CDH18, F2RL3, BRS3, AMHR2, RFX4, GTF2E2, ALKAL2

Low expression (7088):
RALBP1 SNRPD3 LY6S-AS1 DENND10 MRPS5 CRNKL1 BLTP3B ABCB7 TAS2R20 GPKOW NEDD8 CHURC1 H4C9 UBL5 SIT1 MPIG6B RBFA RPA1 PSMA3 GVQW1 TWF2 MAEL AKTIP HMGB1 GEMIN2
CDC26 RBX1 PPP6R3 RAB7A SCNM1 CLECL1 NSFL1C MED4 WDR53 ABRAXAS2 ZNF286B CPAP VCP DNAJA2 MRPL28 TAS2R14 C1D COQ6 LRRC69 LARP7 LRSAM1 ENSA PFDN6 SUSD3 H2BC11
KCNRG ARMC6 PSMC2 C8orf44 RNF167 SLU7 CRBN CCN6 H2AC8 ARK2N CEMP1 RBM18 OVGP1 PMPCA LYRM7 SUMO1 DMC1 SLC9A6 DUS2 ORC4 RBM41 FGFBP2 RNASEK-C17orf49 TAF11 FASTKD5
FASTKD3 SMTNL1 SNRNP35 APOBEC3H LSM3 IK MALRD1 RTTN GBP4 NSRP1 ZNF596 H4C5 PSMD3 GP6 PSMA4 SYMPK TRMT10C NFX1 CDRT15 CDKN1B S100A2 RWDD3 ZMAT2 RBM34 DNAAF19
CUL3 GZMM PPP2R2A LNPK BTBD6 COPS5 FOXRED1 PHAF1 SSUH2 PJVK ZFAND6 RNF6 CWC15 FIP1L1 DNAJC8 MRPL1 ZNF638 GTF2H4 TRABD2A ANP32E PTGES3 MED6 CNFN PRPF31 THUMPD3
MTOR LIN52 LAMTOR5 ZNF143 RBM8A PPP3R1 RAD1 METTL13 IMPG2 PIR SLC47A1 GLE1 MED7 IWS1 RFX8 NSUN2 STMP1 ZBTB43 MTMR10 SPAG7 NIT2 MRPS25 CRIPT UNG ENTPD5
HDAC6 KNSTRN NCOA4 HNRNPM NAP1L4 SPRTN PSMB2 SH2D1B DCAF6 CDC5L SEC31B METTL18 PRIMPOL VWCE PTCD3 BCAS2 PITRM1 EIF1AD TAF15 NDUFA12 FIGNL1 HNRNPA2B1 TIMM21 MTRR CTNNBL1
OXSR1 PSMC5 RPAP3 TRMT61B CUL1 FKBP3 XRCC6 MTRNR2L2 SMIM13 KRR1 AIMP1 MFN2 EEF1AKMT2 RAB21 MRPS10 CSTF2 PRTG ORC2 CATSPERT VMA12 HMCES MYCBPAP MSRB2 SNRPB2 BAG6
TMEM81 GABARAPL2 DELE1 RBBP6 PPP3CA OTUD6B PSMB1 TRIP12 DDB1 ZCCHC10 ZC3H13 TSN MRPS18C EPS15 MRPS31 ITGA2B GPR18 STRC PHAX ZNF519 PIP5K1A ZCCHC17 ACTR6 BRAP PSMC4
HECTD1 TNNC2 ZHX1-C8orf76 CENPH PDE6G MRPS30 SLC44A5 UBA3 SNRNP27 EFHB PSMA7 TMEM242 VPS18 DNAAF10 RAP1A SNRNP48 RPAIN PGK1 TG PSMD2 COG4 DCAF4L1 USF3 ACYP1 CAPN3
CEBPZOS PDCL3 VAMP3 RAB12 LYG1 C9orf78 IDH3B PNPLA3 CAPZB HYPK PAF1 ANKRD26 PIK3R1 INTS12 RTF2 C22orf15 LINC01588 C1orf50 VPS29 ZFP91 ZNF438 DDX59 SLC25A52 GFM2 EXOSC9
TFPT THAP1 NRDC FLAD1 UBQLNL USP10 ALKBH6 NFATC3 RAD21 FCRLA TAF8 CLDND1 PHF10 MRPL4 ZNF155 RRH TAS1R1 PATL1 NRDE2 C3orf62 XAF1 XIAP CPOX CIAPIN1 RYR3
BLCAP SIAH1 DHX38 APOL3 ANKLE1 NREP RENBP PPIL3 FBXO38 SHANK1 LEO1 HNRNPH3 RNF10 CNOT9 UBE2D3 DENR MEF2A EFR3A THAP6 SARNP PSMC6 SRSF5 SIKE1 MED28 DIO1
HARS2 TIMM17A ALKBH8 ZFAT BTBD1 LINC02908 POLE3 OSER1 SLC4A1AP YTHDF3 DHX35 ZNF566 PTGES3L-AARSD1 SNRPD1 ESF1 ZFYVE19 DNAJC25-GNG10 SIPA1 WDR7 IL24 NDUFAF7 ICAM4 TAPT1 TRPC3 C1orf167
PSMD13 SENP2 POLR3GL SOAT2 CIAO1 AGL ZSWIM7 TEFM EIF4E MTM1 ANXA7 CDK5RAP1 PPTC7 TSLIG3B KIF17 TRAPPC13 HERC3 USP16 TADA1 LZIC CUTC SNUPN PCP4L1 CELF1 TTC1
FDFT1 TET1 PLGLB1 TCP11L2 SNRPE TARDBP TSFM MLF2 SUPT4H1 NKIRAS2 HIPK4 TMEM150B LSM14A RANBP6 RNF111 STT3B MTMR14 NCK1 PARP2 MICU2 S100A3 HNRNPH2 PSMB4 MIMS1 FLT3LG
HEXIM1 MAP2K1 CC2D2B SERHL2 PIN4 SUMO3 TOMM40L PSMD1 N4BP2L2 EPG5 ZRSR2P1 PLAA ZFYVE16 ZC3H11A TRIR MUC12 FBXO28 SRP9 MTPAP PCYT1A VASH2 GPATCH3 GABARAP FEZ2 BRMS1L
TXNDC9 LTA PTPA EIF4E2 H2AZ2 DHFR GTSF1 MORF4L1 PFDN4 HELQ TNFRSF4 TLK2 TRMT1L USP34 PSMA6 MTMR4 HVCN1 CDC27 C1orf54 NOL11 PSMA5 CZIB PCMT1 TSNAX SUV39H1
ERAL1 SAP30L MAPK14 FTSJ3 TSHR RTF1 CCDC51 C5orf24 DNAJC13 UQCRC2 TMPRSS5 SMG8 MSL3 MTRF1L RSPH14 MPHOSPH6 IFI27L1 C5orf34 HPF1 PLEKHO1 ZNF45 SEC61A2 GLCCI1 FMC1-LUC7L2 ERH
PAQR3 AGGF1 PRCC COA5 TSPAN32 ZNF776 ZNF480 PABPN1 TIMM23B REV1 GAPDH UBE2NL RNF123 NAGPA MTO1 DLAT CNEP1R1 XPA RFX7 ABCB10 WDR26 KEAP1 SUPV3L1 SLC24A4 FBXL3
BMS1 HSPA1L BRK1 KLHDC3 TARS2 MNMIP1 MRPL47 ELP6 RPUSD2 SPDL1 ICAM5 MTERF4 RB1 CHMP7 SCAF11 CDC123 UBE2L3 DNAJC25 HSPA4 NAA30 PLGLB2 PRKDC EIF4EBP2 ZNHIT3 MAF
THRAP3 NRBF2 MAD1L1 GANC SNX12 CWC27 GTPBP10 CCDC117 RPA2 PPT2-EGFL8 SAMM50 VPS33A GRPEL2 ATP6V1E1 USP5 ALYREF SMNDC1 AKIRIN2 DGLUCY CNPY4 FASTKD2 ASPRV1 LRRFIP1 POP4 TPI1
ZNF79 DYNC1H1 LSM6 RAMAC DENND1A GP1BA C22orf46P RELL1 MRM2 CUL5 UBE2N RAB33A EPM2AIP1 HCCS PCGF1 SKP1 HSP90AA1 ZNF564 FANCM STX4 TXN2 AK9 CCDC150 WDR59 C1QBP
PMF1 GOLGA6A SH3TC2 SETX DCAF5 ATL2 MTPN TOP3B MRPL9 ST3GAL2 MED18 EHD1 NKAP PSMC3 SNRPF SPC24 DNAJB6 MAPKAPK5 RNF5 EMG1 PRORP ALDH3A1 HOOK3 ZNF569 SSBP1
PIP4P2 GLYATL2 ERMARD CNOT7 SUPT6H NDUFB4 CAMTA1 ASB8 USP15 UBR4 ATP6V0A1 MICU1 GRIK4 EIF2B5 RABL3 EFCAB5 MTREX CALCOCO2 ZNF836 MGME1 C10orf105 RAB14 OGDH USP4 MIDEAS
TTL MRPL13 SNX3 TNPO3 WBP4 LURAP1 DNAJB7 ZNF235 NCBP2 PLGRKT CACUL1 SLC25A11 COX6C DHX16 POLR3K YME1L1 DEDD SVBP SPRY3 ATG14 ZNF846 IPPK CATSPER3 RAP2C SNF8
TIMM50 PHKB BACC1 MAD2L1 CENPP ABCF1 SNX27 NGDN MAPRE2 NSL1 PCM1 EHBP1L1 TANK KBTBD2 YPEL2 UBA1 EFTUD2 THOP1 UBAP1 BABAM1 STON2 MTDH TEX14 SLC22A4 RFTN1
GTF3C6 SLC5A10 CLIC3 INO80C UBE2B TPRKB SOD1 YARS2 UBE2V2 TMEM44 MORC3 SLC60A2 PAIP2 MRPL18 TFDP1 PFDN1 RAC1 DNTTIP2 RNF168 CKAP5 NDUFAF5 HTATSF1 PUF60 MYBL1 NAA50
LIMS1 ATE1 BPGM LIG4 PPIAL4G PSPC1 SLC35B4 RNASE10 FUS ZNF530 SUOX TMEM168 SPDYE3 TMEM79 NUP88 CENPQ ESD OTUD1 HNRNPUL2 VAMP7 ODAD3 SNAP23 TRAPPC12 KLHL20 NR1D1
EIF1AX PBDC1 SAR1A PPP1R2 CEP63 NDUFA9 UGT3A2 ABHD17B CDC73 MSH2 RNF213 TSLIG2 ASH2L ZRSR2 HSPA9 ARIH1 TMEM273 R3HDM2 DYNLT1 FNBP1 PPP2R3C SNX20 MAT2B P2RX5-TAX1BP3 PSMA2
EED TOMM22 B3GLCT GLMN DYNLL2 NPIPB3 PPID ZNF304 AP5S1 PDRG1 C1orf74 COPS6 ARL8B RSKR GTF2H3 MAP1LC3B2 CDC42 ZNF321P NDUFAF6 AP2M1 PPP1R7 TOX4 TM2D1 TIPE1 CYP4F12
ING4 TTC21B FECH FDXACB1 ZBTB1 DEK CEP97 PAFAH1B1 TPP2 MED9 PDAP1 SAMD8 FAM216A SNX32 WBP11 STIP1 RNF141 ZNF175 HP1BP3 EID2 CEP20 FOXP3 DUS4L SPAST CHMP1B
MCM6 SLC51A UPRT PPHLN1 TRAPPC1 PARG NDUFS2 FCF1 CSE1L LANCL2 TRIM35 PITPNM2 CCDC167 VCF1 RNF7 SLC15A4 PSMD10 RSRC2 ZWILCH ATP2A2 ZFYVE1 UBE2G1 PPP1R12A RNF220 CSNK1A1
APLF OTUD4 FAM43A ZCCHC4 ATP5MC3 CHD9 STAMBP NTAN1 SMU1 TTC31 RMDN1 SCO1 PIK3IP1 COPS7B FRG1BP NT5C2 SNRPD2 MDFIC PPP2R5D HNRNPK MFSD11 ZCCHC2 MRPS6 GBP2 ATP5PB
RGS10 NR3C1 DNAJC7 SULF2 KDM1B TCEANC2 TCP1 BLTP1 FCRL6 DTYMK TAF7 PSMC1 TIMM23 WDR82 ZNHIT6 ZEB2 ZKSCAN5 ZNF518B MRPL2 WDR1 MDH1 CLEC2B SUPT7L FNTB PHB1
LHFPL1 C18orf54 DMAC2L FAM76A VMA21 SON GPI ZNF624 ARHGEF7 CHCHD7 MPV17L2 PSME4 ATXN2 DLST DDI2 HAUS7 GPAT4 GPATCH4 COIL SLC35B1 NOD1 AIM2 WASHC5 EXOSC8 ELOC
CDADC1 USP6 PSMD7 TACO1 KRABD1 CX3CR1 DARS1 NUDT6 ENO3 ERCC6L ACAP1 MRPL27 ELAC2 UBQLN2 STEEP1 PDSS1 LNPEP CPPED1 METTL8 BIVM-ERCC5 CIP2A THOC5 TAP2 DEPDC1 HROB
PTCD1 AP3M2 ABCD4 CFAP298 LRRFIP2 GRIPAP1 C19orf53 CDK7 ZNF791 CDKN3 HEATR5A ALAS1 EPB42 VCF2 DNTTIP1 CHORDC1 GTF2F2 DCUN1D1 ELMOD3 ERCC5 NKAPD1 RAB42 CCT7 RRP15 ZC3HC1
CCNK KCNJ2 ELP1 ISCU MSL1 ZCWPW1 VTA1 IL11RA TIMM29 PAK2 USF1 SNRPG MRPS7 TMEM252 ZNF652 SBF2 RAB18 LSM2 WDR70 EMC8 ZNF35 PAXIP1-AS2 JAK2 CD160 PTTG1
DYNC2I1 PSMD11 RAB30 FEM1B NEDD4 DNAJC27 AKAP5 ZNF81 NCAPG2 SOX30 WASHC3 SDHC CPEB2 VIPAS39 FBXO45 TIMM8B THAP2 FAM149B1 ZNG1B TAL1 SNIP1 ERAP2 STYX PPP2R5E NEMF
NIF3L1 USP25 CEP170 PPP1R16B RPRD1B ERICH1 FEZ1 PPFIA1 FEN1 RPP30 NAIF1 DCAF1 CARINH ELP5 NFS1 EIF2B1 UBE2D2 SLC25A46 NDUFS4 SRP14 DDX41 DNM1L GHITM PTPN11 CSDE1
CHD4 CBLL1 SUB1 INTS2 WAPL NDUFS3 RANBP1 CBX3 TLR9 HTRA2 STX7 UBA2 NFYB SNX6 EMC1 TTC5 LYRM2 PARL COPS8 NMT1 LRPPRC MRPL35 TIAL1 PRKRA ARL6IP5
TM6SF1 IREB2 APC TNRC6A MACROH2A1 CERT1 GPA33 SSBP3 CTCF TAB2 ITGB1BP1 TOP2B ZNF614 SNRNP40 SAP30BP COX7A2 POLQ DENND6A ZNF644 UXS1 SPG7 CNRIP1 SMARCAL1 CALM1 DESI2
IRF2 POPDC3 ITSN1 LAP3 ADAM20 MFAP3 UQCC4 MIIP CCNJL OAZ2 ABCB8 TCAIM PLA2G15 EOLA1 GPR83 DDA1 DESI1 USP39 TSSK4 ZNF808 PPP2CA COX7B MAP4K1 RAB2A TXNRD1
UFD1 SYF2 RHOA ARPP19 AP5M1 SOS1 OAT ATP2C1 SRSF1 DDX19A SRSF2 CDK5RAP2 CDK13 SRRD SETDB1 SLTM MPHOSPH10 BLOC1S5 RHEBL1 HDAC2 PRKAR2A RMP64 FERRY3 TM2D2 MTBP
GFRA2 ENY2 MBNL1 SLC9A9 GPSM2 POLR2K ELP2 SRFBP1 ABCB6 PFDN2 ASB11 TIMM8A BECN1 ANKRD12 GRK5 ERBIN MTRES1 PARP15 SLF2 VTI1A UBE2V1 CHMP2A MIR646HG RNF25 TRAPPC8
CEP76 DDX19B FBXO11 UCP3 TEX10 TAF9 PRPF6 USP24 BNIP2 IGHMBP2 ARHGAP25 PPP5C ORC3 FBXO34 CDC23 URI1 PSMB6 RASGRP2 MAIP1 ANKRD39 ZNF134 GTF3C5 ARHGDIB FADD SF3A3
BLZF1 CCZ1B C5orf63 TMEM14B ILRUN MRPS21 ARL6IP6 AP1M1 PBXIP1 PSIP1 NUP62 TBL1XR1 ELOVL3 ASNSD1 CDK5 ALOX12 CSNK2B ACAD9 OSBPL11 HDHD5 UBC PRDX1 PMS1 SYTL3 PPFIBP2
GTPBP4 DNAJC11 TBCB RNF8 CNOT2 HMGB2 ZRANB2 POLR3A UBAP2L DGKG NARS1 NDUFS5 MYO9A NUP58 PRKAG1 TOM1 NAALADL1 MDM4 ATP5PO DUOX1 LLPH RBM42 CUL2 SEH1L ARFRP1
OXR1 UPF3B ZRANB1 SMS CSTF2T MAD2L1BP ASAH1 ZNF17 ZGRF1 KATNA1 NPIPB11 COL24A1 NLRC5 VPS28 MALT1 ABCF2 POMP HLA-E ZNF521 TENT2 LRIG2 MAX UBAC2 G3BP1 FLOT2
PSME3IP1 TPH1 ERVFRD-1 SET CENPL SULT1A4 SULT1A3 RBM4B BOD1L1 LIAS SIRT2 MRPS27 VDAC3 KAT2B NUP37 C11orf58 KDM2A BICRA VPS53 TFB1M TRAPPC2B ZNF773 CCT6A ARHGEF6 FBXO3
TOP3A HK1 AKIP1 ARIH2 SNX5 COQ2 USP14 GPBP1 APEX1 HECW1 ATOSB CDCA3 CCT5 ZSCAN5C IMPA1 UTP6 CTR9 UBE2S ATG16L2 NUDT3 SYTL2 MTRFR HDIP1 ZNF730 UPF2
HIRIP3 RCSD1 L3MBTL2 SNAPC1 GZF1 ETV3 IRGQ CLEC16A METAP2 BBS2 IPO11 ANXA2R ZFYVE26 KCTD20 ARMH3 LSM7 CYB5R3 ZNF605 UBE3C STAU2 RBM28 PCNT RB1CC1 GIMAP1 PSMD14
PSMD4 SLFN5 FLVCR2 EXOSC7 LAT UBE3A SRSF4 PPIH BORCS7 SMC6 TRIM23 BCLAF3 ARMC8 XPO1 CNIH1 DPF1 SREBF1 ARRDC2 SNAP29 CUL9 RFX5 EIF4G2 YPEL4 HBS1L THAP9
ZNF44 PEX14 MZT1 CLTC NOP10 RBBP7 FAT3 CNIH4 PNPLA1 MRPL22 ZNF548 MAP1LC3B NKRF TRIM25 SRRM1 FAM204A EXOG GIMAP2 ZNF75A OSGEP TAFA1 S1PR4 QRSL1 SARS2 MAP3K7
ZNF830 NPIPB4 HSF2 PLAAT4 MTERF1 POFUT4 ZBTB25 DUSP11 SDHAF2 PCNP ASF1A HNRNPCL1 KLHL28 ANP32A MED1 CCDC169 HUWE1 VPS26A GRAP LYRM1 PBX2 RAD51C AHSA1 TTC32 MOB4
FRG1 PDHB ID1 ADI1 NSMCE2 ZNF570 TSR2 DR1 PHF20 NDUFA5 DNMT1 POLR3F HUS1 LY96 PPP1CB CAB39 CDYL LRIF1 UHMK1 PCMTD2 IMMT IAH1 SLC6A13 RNGTT PCNX1
ARL5A DCK SERBP1 APIP SUPT5H DYNLRB1 BRCC3 TIMM10 UNC45B MAP3K4 KATNAL1 MORC2 RHOT1 BCCIP ASPG GPN1 ADPRS UBR5 SLC38A7 ATP6V1G1 CLPX ANKFY1 UQCR10 HOXA9 SNAPIN
RNFT2 BLOC1S6 RTN4IP1 OCA2 RBM19 ATP6V1B2 ZNF573 AP4E1 CAMK2G ZNF383 EXOSC3 RBSN RAD54B CIRSR COG7 MICOS10 ZNF621 VBP1 EHD3 PIF1 ZNF100 SAE1 USP9X BEAN1 STX16-NPEPL1
DAXX FHL2 F8A3 PYURF PPM1G POLR2B GLRX5 WNK1 ZNF286A MSS51 MRPL46 ARHGAP19 AARD CENATAC XPO4 SLC16A1 TBX19 YTHDF1 LIX1L GFM1 KCTD5 NDUFV3 MUL1 GIMAP7 SYNE3
ZNF575 PSMB3 ANGEL2 GPR37L1 FYN OMG MIS12 SEMA7A ABI3 PUS7 DCPH1 POLG2 NDUFA6 PTS ZNF764 PSMB9 ABHD10 CDKAL1 KPNA5 FGFR1OP2 PPP2R5C PSMB7 LRWD1 SBNO1 F8A2
CTPS1 FBXO22 TAOK3 MLC1 CCNB1IP1 GUF1 DBR1 ZNF821 PTPRCAP TADA2A ZMYM2 ANKRD10 GATAD2B RHOQ KATNBL1 SSB SAFB SERINC1 TTC24 ZNF529 PRRX2 GTF2A2 ZFAND3 MED21 H4C8
BBS7 STARD7 IFITM1 CAMLG DCUN1D5 G3BP2 BTN3A1 EPC2 MAST2 PMS2 ZFR RFLNB FAS CDH8 THOC7 OPTN RCOR1 MEPCE CCDC18 NUP107 C1orf216 ADNP XKRX KPNA3 MAP7D3
OPN3 BTN3A3 VAMP5 SLC35D4 YTHDC2 PIGU TRIM16L GAR1 AGAP4 ZNF414 ATP6V1H PIK3R4 CRTAP HYLS1 USP7 SART3 C15orf62 MAPK6 VASH1 MEF2C BLOC1S1 TUBGCP3 MSH5-SAPCD1 YWHAB ECPAS
ANAPC7 AP2B1 ARGLU1 APOL2 CPSF7 SETMAR CCT3 BUB1B UVRAG ATP6V1D B4GALT6 PPP1R12B MICAL3 MAPDA TSPYL1 PDE4B TMEM126B ABCA1 SEC24C ATP5F1B NUDT15 OAS2 GATB ENTPD1 HARS1
RNF11 TMCC3 CD207 FMNL3 ACACA CATSPER1 ITGA9 LRRC8C CDHR1 GLYR1 POLG UBE2G2 CHCHD1 ELF2 MNAT1 RAN NEDD1 HNRNPA3 GPATCH1 TUT4 DHX57 DCPS NELFCD PIH1D1 ZBTB7A
FOXRED2 RC3H1 SLC25A44 ZNF416 PTRH2 DLD CLCN6 GLOD4 COPS4 GATA1 NRROS THYN1 ZNF18 ARMC1 PLXND1 ADRA2B FAM222B VPS37A MYO18A IL15 FKBP1A TAB1 AARS2 IER3IP1 SLC6A6
AGO4 STAC3 SLC16A14 MLH1 CARD9 DMAC1 SNX16 NKAIN2 TNFRSF25 SLF1 H2AZ1 CDIN1 HSBP1 ORC6 RBMX2 ESPN LSM12 WDPCP MTHFD2L SIRT5 KIF22 ELK1 NOL7 SELENOK S100PBP
MINDY3 CSTF3 UBE2D1 PGBD3 TBCA TM2D3 ATF1 LMO2 CIITA HBP1 OGA H2BC21 ARHGAP42 TOMM40 MRPL48 E2F3 RCHY1 TPRG1L TIMM44 BANF1 STX10 PHF19 ATG9A PEX19 ILF2
ACAD10 XPNPEP2 ATP5MC1 ZKSCAN4 DRG1 TEP1 METTL2B WASHC2A PITHD1 UBE2E3 OXTR MEX3B NUP205 UBE2A PILRA TRAF2 TADA3 STX16 POLB DIPK2A HAUS8 EAPP ST8SIA6 UBE2E1 ZSCAN5A
HAUS6 GRB2 PELO MCU USP38 PPM1A NAA80 GAB1 DHODH SYCP3 ZNF407 RAP2A UBXN2A CCZ1 PHF20L1 RAB3IL1 EPHB1 SCUBE1 WDR12 NAA15 ENOX2 VRK1 MEMO1 MFAP1 EIF4G3
SKA2 TBK1 RSRP1 ZNF814 SCARB1 RIN3 ALDOC HDGFL2 CEP128 USP49 PTPN12 UQCRH RBM48 PA2G4 RAF1 DHX29 CCDC32 NPLOC4 PNPLA8 SF3B6 LIN9 KIAA1328 TMC8 POLR1A EDC3
SKIC8 CKS2 ZNF839 ZNF337 C8orf76 DSE CD244 FAM124B LRCH3 MAK SLMAP NFATC2IP HAPSTR1 LMO4 OCIAD1 SYPL1 RBMXL1 MYNN VPS8 DONSON PNISR C9orf40 SMARCE1 NHLRC4 RBM24
ZNF571 SLC28A1 RABEP1 ICE2 SLC46A2 KIF27 FHIP2A PQBP1 ZNF875 TPR CD109 RC3H2 AFF3 NUP54 FBXL5 TBC1D29P RAB6A TMEM50B PRKD3 MICB MPHOSPH9 TIPRL GSS HACL1 TLE4
EGLN2 FNTA SEC23A HMCN1 DCUN1D2 TRAPPC2L ENDOD1 RANGRF TMEM38B ZDHHC3 GLO1 FUNDC1 RNF145 LPAR6 AUNIP KAT7 ADAM9 BTN2A1 HPDL ZNF891 INKA1 NCBP1 ZYG11B RPUSD4 CBX1
PREP TPX2 GPANK1 LGALS1 ZC3H6 ZNF3 ARLN DUT WDR77 DBF4B CDK2AP1 PCBP1 BRICD5 CNOT4 JARID2 ARID5B RBM17 KPNA6 EFL1 TMEM41A IL16 NUP155 TGFBR1 TMEM14C ABHD16A
MRPL44 TAF3 TRIM37 ERCC2 MMD ACBD5 DCP2 SLC7A6OS HINT1 PNKD FNIP1 PPP1R3G TMX3 PLCG1 PINX1 ARL14EP CAST RPUSD3 NUDT1 JOSD2 LMNB2 HNRNPD GPR35 CLASP2 HARBI1
RNF139 CALHM6 NCAPD3 VPS50 RBM22 NPIPB5 TRUB1 ERC1 EXOC8 CDK19 PROB1 PZP PARP3 YTHDF2 HSPBP1 SMIM11 SLIRP CYCS GLRX3 SLC12A6 ALS2 CRYZL1 HEATR3 VCPKMT PEX2
GTF3C2 SPTA1 ZW10 DDX3X AGER SLC24A3 ADAM19 TICAM2 CD58 AP4B1 GNPTAB TMEM185A MTHFD1 FBH1 FLI1 PPP1R8 ZCCHC9 IL12RB1 ZBTB35 STRN FBXW7 TCEANC CXorf38 PGBD4 ST3GAL5
NUP133 KIN TFDP2 CDKL1 NHEJ1 NIN GPATCH8 NAF1 FLCN ZNF684 RUFY3 NKG7 DHX36 BARD1 CATSPERH PRPF8 CCT2 ZNF256 RECQL DNASE1L1 UROD GALNS COX6B1 CAPZA2 STRADA
CBR4 SAP130 NBPF1 STAT2 RPP40 HLA-A LSM4 PLB1 CCAR1 PHTF2 ZNF385A APEH RRM1 SPTBN1 CKAP2 DISC1 LSM1 CCDC77 MYCN GNL2 FAM20B KANSL3 PPP3CC NGLY1 BUB3
SMN2 SMAD2 ING1 PARVB PALB2 PPP2R1A TAS1R3 RMND1 COMMD2 DERL1 P2RX5 ATPSCKMT GGCT H2AC6 DDX28 DMTF1 RBMS1 CIAO2B MRPS35 GPCPD1 NDUFB5 CCAR2 TRAPPC11 NDUFB6 TSEN15
SASS6 SNRNP200 MRPL15 BROX SFMBT2 FASTKD4 WDR33 ANAPC15 UTP3 HNRNPL AGPAT1 DCAF15 DPP8 MRRF HDGF PBRM1 TSPAN18 UBN2 AKAP10 IL18BP PMPCB PLRG1 FCHO1 GABPB2 TCHP
